regulation of blood circulation
Mus musculus, Gene Ontology annotations

Any process that modulates the frequency, rate or extent of blood circulation.

Identifier: GO:1903522
Parent terms: is a regulation of system process
Regulates: regulates blood circulation
Child terms with annotated genes: regulation of heart contraction (210); regulation of vasoconstriction (98); regulation of cerebral blood circulation (1); negative regulation of blood circulation (28); positive regulation of blood circulation (50); regulation of gastric mucosal blood circulation (3)
Aspect: biological process
Evidence codes: IEA electronic annotation; IMP mutant phenotype; ISO sequence orthology

Genes annotated directly (2):
- Trpa1 (transient receptor potential cation channel, subfamily A, member 1): involved in, ISO; IEA
- Zmpste24 (zinc metallopeptidase, STE24): acts upstream of or within, IMP PMID:18443001

Genes annotated directly: involved in, IEA (5):
- Gja1 (gap junction protein, alpha 1)
- Ace (angiotensin I converting enzyme)
- Smtnl2 (smoothelin-like 2)
- Smtnl1 (smoothelin-like 1)
- Smtn (smoothelin)

Further genes annotated to more specific terms (282):
Calhm5, Gpd1l, Hrc, Src, Cacna1h, App, Jup, Per2, Fxyd1, Fgf13, Ptgs1, Dsg2, Adm2, Kcnj8, Pmch, Ank2, Trpm4, Nos1, Atp1a2, Myh6, Gaa, Agtr1b, Adra1d, Smad7, Oxgr1,
Npy1r, Hmgcr, Dsp, Egfr, Dmpk, Ahr, Tmem38a, Gstm7, Bin1, Gata4, Cacna2d1, Apln, Drd2, Cav1, Ctnna3, Mdm4, Chga, Kcnd2, Kcnj5, Cd38, Adra1b, Itga9, Ffar3, Adrb2, Adra2b,
Th, Htr7, Sp4, Myl3, Sri, Lep, Irx5, Cacna1d, Atp2b4, Itga4, Add3, Oxtr, Slc4a3, Rhoa, Nos1ap, Strit1, Shox2, Zc3h12a, Tgfb2, Pde5a, Kcnh2, Glp1r, Ednrb, Abcc9, Slc1a1,
Sptbn4, Calca, Nos3, Edn2, Kcnip2, Snta1, Ednra, Kcnd3, Hdac4, Avpr2, Popdc1, Bmpr2, Ace2, Dock5, Adra2a, Zdhhc21, Rgs4, Scn5a, P2rx1, Myh7b, Akap9, Htr2c, Rnf207, Atp2b1, Agt,
Hif1a, Avpr1a, Foxn4, Faah, Ptgs2, Hey2, Dmd, Gnao1, Uts2r, Rrad, Ptger3, Tmem65, Kcne5, Atp1b1, Tnni3k, Slc9a1, Hopx, Agrn, Adora1, Isl1, Rangrf, Tnnt2, Dsc2, Ehd3, Avpr1b,
Chrm2, Myl2, Kcnn2, Sema3a, Npff, Mir448, Tbxas1, Kcna5, Nkx2-5, Tbxa2r, Slc8a1, Cartpt, Itgb1, Tmem38b, Mtnr1b, Thra, Casq2, Gsk3a, Tpm1, Grk2, Adra2c, Casr, Gjd3, Crhr2, Edn3,
S100a1, Kcne2, Pde4b, Csrp3, Drd1, Alox5, Popdc2, Mc3r, Dusp5, Nppa, Kcne1, Pln, Tacr1, Cacna1e, Pik3r1, Ptpn1, Pdgfb, Tacr3, Ucn, Cacna1c, Pebp1, Ager, Sirt1, Ghrl, Akt1,
Svep1, Mdm2, Adrb3, Gch1, Ccn2, Sumo1, Dlg1, Adrb1, Atp2a1, Fga, Rgs2, Cx3cl1, Hrh2, Glrx3, Adra1a, Abl1, Cxadr, Shc1, Fgb, Map2k1, Gsto1, Smad6, Edn1, Tnni3, Thrb,
Rbfox2, Calm1, Myl4, Stub1, Fgg, Oxt, Scn2b, Htr1a, Calm2, Mir208a, Scn1b, Epas1, Akap6, Atp5pf, Htr2a, Dock4, Pkp2, Nup155, Mmp2, Hsp90aa1, Bmp10, Adora3, Cav3, Nmu, Stc1,
Scn10a, Cysltr1, Icam1, Chrm3, Trpv1, Fkbp1a, Uts2, Srebf1, Arhgap42, Kcne3, Adm, Tmem161b, Chrna7, Prkca, Atp2a2, Scn4b, Adcy10, Ada, Hcn4, Mybpc3, Ifng, Mylk, Avp, P2rx4, Pde4d,
Cacna1g, Kcnj2, C3, Tbx2, Hrh1, Tnf, Dbh, Myh7, Fkbp1b, Kcne4, Kcnip1, Agtr1a, Cacnb2, Asic2, Cacna1b, F2r, Spx, Mgll, Wdr35, Gjc1, Tac1, Apela, Ptger2, Ryr2, Tbx5,
Scn3b, Gja5, Kcnq1, Agtr2, Hbegf, Calm3, Atp1a1
